Organism: Mus musculus
Source: Mouse Genome Informatics, Mammalian Phenotype annotations of single-gene genotypes

Genes whose perturbation gives this phenotype (4):
- Gpx3 (glutathione peroxidase 3): Gpx3<tm1Hjco>/Gpx3<tm1Hjco> PMID:20015939
- Lrp2 (low density lipoprotein receptor-related protein 2): Lrp2<m267Asp>/Lrp2<m267Asp> PMID:20653565; Lrp2<tm1Her>/Lrp2<tm1Her> PMID:24434121
- Secisbp2 (SECIS binding protein 2): Secisbp2<tm1a(EUCOMM)Wtsi>/Secisbp2<+> PMID:24274065
- Selenop (selenoprotein P): Selenop<tm1Rfb>/Selenop<tm1Rfb> PMID:12574155; Selenop<tm1Rfb>/Selenop<tm1Rfb> PMID:17311913; Selenop<tm2Rfb>/Selenop<tm2Rfb> PMID:17311913

Phenotype: abnormal selenium level
any anomaly in the concentration of selenium, which is required for glutathione peroxidase and other enzymes
Identifier: MP:0001775
Parent terms: is a abnormal mineral level
